Organism: Homo sapiens
Source: Harmonizome dataset TISSUES Curated Tissue Protein Expression Evidence Scores
Set type: tissue
Association: protein-tissue associations by integrating evidence from manual literature curation
Measurement: association by literature curation

Genes (2162):
GBP1, BATF3, PALB2, ARHGAP25, CKAP5, ELK4, KMT2B, SNAPC5, GATA3, CARD11, KIF2A, EEF1G, MPC1, OTUD4, HIPK1, EXOSC2, SNX17, BCR, GPI, NUP160, DKC1, MARF1, KLF12, NCOA7, CAPNS1,
PROM2, ITPR3, HIRA, SAC3D1, RGCC, EI24, ENTPD5, RBBP8, STAT1, NOP58, PFAS, MCM6, CUX1, MLLT10, KDM6A, HPS4, NDRG1, RCOR3, CRIP2, BRSK2, ARHGAP22, PRKAB1, HRNR, ELAVL1, PI4K2A,
FAM169A, AHCTF1, GORASP2, EXOSC9, RPRD2, GUK1, GCH1, PRKDC, PAK4, OAZ1, RFX1, NEK4, DDX54, ITK, RBM15B, R3HDM2, MAP1S, ARHGAP12, PHACTR3, PPA2, MAP3K10, SEC31A, CDC23, NCAPD3, CRTC3,
ANTXR2, GIGYF1, NFATC2, GOPC, SETD1A, STIP1, EPB41, EIF3A, CPSF7, MTREX, MTA1, VPS50, PHF2, RABEP1, COL6A2, HBS1L, MEX3B, NUMA1, PPP4R2, CAMSAP1, GPSM1, RPTOR, PPP6R1, HDAC1, RAB11FIP5,
DPH2, PCSK7, CGN, CFL1, MBP, SETD2, KANK1, COA8, HDGF, RGS14, PPIP5K2, APEX2, EVL, MEN1, EEF1A1, ADAMTS18, SLAIN2, HMGA1, ETV6, MAVS, PI4KA, CD28, KRT1, ICAM2, NFKB1,
ARHGEF26, GATAD2B, MYCBP2, GAPVD1, LUC7L3, FCRLA, RTN4, IRF2BPL, SLC26A6, NBN, MTCL1, CD2AP, AP2A1, BRD9, H4C14, CSPP1, ATP8A1, HECTD4, DENR, RER1, RCSD1, H3C15, ENO1, DNM1L, ADAR,
CLASP2, AKAP13, SRPK1, RNH1, PARN, ACAA1, RBM25, SMG7, SRRM2, NECTIN1, EHBP1, PA2G4, ARHGAP4, NUF2, ATP1B1, SSU72, GYS1, NSRP1, PSMD11, SEMA4D, H4C12, OSTM1, PHACTR4, CHERP, DTD1,
STIL, APBB2, HSPD1, CD38, NCOR2, CR2, CDC40, ARFGEF1, CLSPN, SOCS1, SNX16, NLRP12, ATP6V1H, FKBP15, PDIA3, LMO7, EOMES, ITGB7, EIF2S1, AKR1B1, EHMT2, NISCH, ANTXR1, RPS24, DNAAF2,
BRAF, CENPV, LPIN1, RNF208, ALB, CDV3, SLC23A2, MDC1, DESI2, RRP8, NFATC4, INO80B, LAMA5, TENT4B, GLE1, PKP4, AFDN, SCP2, ABCC1, MLH1, NRBP1, JAKMIP2, RAD21, CD207, PML,
CISD2, NRAS, RASAL3, SRSF6, NELFE, GCFC2, BLM, CAMK2D, DOCK5, RNASE2, PUM2, SCN8A, BCAS3, CASP8AP2, PRKACB, PSMF1, SMAP2, HNRNPD, POGZ, PJA1, SH3BGRL3, P2RY11, MTDH, HUWE1, MELK,
PDCD5, HEATR6, RPSA, INO80, AMBRA1, MAFK, ALKBH5, CD3D, NUP210, ARFGAP3, PSEN1, ESPL1, MRE11, CBX8, FNBP1, DNPH1, GTF3C5, MTSS2, HACD3, CHMP5, PPAN, EMB, NFU1, NKTR, FZR1,
AP1AR, GPBP1L1, BRD2, MIR1244-1, ATL2, MAGEC2, SLC24A1, MAP3K2, CCNT1, RAB11FIP1, CACYBP, MPHOSPH9, SOS1, CD47, FKBP10, DNAJC21, FKBP1A, MYO9B, APC, DCAF6, H4C15, ASF1A, RBM33, ELP3, RPS19BP1,
MCM3, ITSN1, ANKS1A, MBD1, NBEAL2, LMTK2, CLCN6, BAG4, HNRNPA2B1, CLASP1, TAMALIN, SPEN, PTPRCAP, MAP3K11, CSTF2, PKN1, DNAAF5, PPP1R2, FAM8A1, MAP4, MCM3AP, PRNP, INCENP, MRPL16, ATF4,
PRRC2C, BZW1, KANSL1, NCSTN, RAD18, CHD7, PSMA3, AIP, DNM2, EME1, H4C5, POC5, LCP2, CYBRD1, NOB1, BAZ1B, PPFIBP2, SLC29A1, SLC4A1AP, EP400, CXCL3, ATP11C, PSMD5, DDX42, CLCN7,
PDLIM1, MVB12A, RAET1G, SLC22A5, GIT1, GRSF1, NDRG2, SLC35F2, FERMT2, CPSF6, NOL8, SELL, N4BP1, DHX36, MRGBP, KIF2C, EZH2, SFPQ, PUS7, C1orf174, SIN3A, LEO1, JUN, PSMC1, NOC3L,
CXCL2, SLC25A4, MCM10, SLC38A2, MPHOSPH10, ARHGDIB, CLK3, KLF16, MIA3, SIGLEC6, ATP2A2, PON3, SASH3, LASP1, SLC25A6, CD40, GTPBP1, EIF5B, SRSF11, KPNA2, SLC25A46, PAX2, AFF2, DOCK11, ARHGAP35,
CD3E, SNRNP200, RBMXL1, DLST, BCCIP, TENT2, SKI, ARHGEF1, SAP30L, RNF139, ELK1, CLDN12, CCDC25, SEPTIN5, NACA, PUSL1, ADI1, CBFA2T2, BCOR, ARHGAP5, NAA15, CSTF3, MPHOSPH8, TSLIG2, EMC1,
OGA, BOK, RCC2, KISS1, CLEC2A, LYAR, CDC25B, CREB1, RALBP1, NAA38, ACACA, DDX24, BSG, STAG1, SIPA1L1, IVNS1ABP, SLC39A6, LDB1, PATL1, SAFB, CDK1, ADGRE5, RUNX1, EPN1, BCLAF1,
MANF, RAD50, SMAD2, LARP7, SORBS3, GTF3C2, PEX1, AXIN1, MATR3, PHGDH, CCDC88C, MRPS16, FOXK2, ADNP, RFTN1, KDM2B, LRCH3, CHAF1A, SLC39A3, MYNN, SNX15, PRPF38A, CHTF18, PTPRJ, ICAM3,
SLC4A7, SCAP, ROCK2, GTF3C4, SGTA, RPS3, P2RY8, RAB1B, DNAJA1, FAM234B, GIGYF2, PRRC2A, PHF3, MYSM1, HSD17B11, CNKSR2, CLUH, DHX30, RALGAPA1, CD82, HTT, CD1B, CCNH, RBM23, SLC12A6,
SH3BP1, PPFIA3, RAB3GAP1, NHERF1, ACLY, SLC9A1, CEP250, BRIP1, EIF3G, PHIP, OXSR1, GRB10, GPHN, RAPGEF2, FAM120A, IBTK, CNTN6, CCDC61, LRWD1, KIF21A, NOA1, PIAS1, MORC2, APEH, HMG20A,
MORC3, SRPK2, ASMTL, MIGA2, PPME1, MGAT1, SLC4A2, PSMD14, HERC1, ARHGAP9, PHLDB2, PTPRK, DMTN, CDKN2AIP, BRPF3, GINS2, LRCH4, GTF3C3, PPP1R14B, COPA, DNTTIP2, RNF169, LIG3, CIRSR, IKBKB,
ARID4A, PSD4, IPO8, LUC7L, MED24, ARAF, CACNA2D2, HHEX, PI4KB, KANSL3, IP6K2, SIPA1L2, HASPIN, CTR9, PNKP, CCNYL1, CALM2, RACGAP1, NUCB2, SRSF10, ICAM1, GFPT1, ARHGAP17, NUP205, BAP1,
ATP5F1A, GRIPAP1, GBP5, H4C11, SLC44A2, PLEKHA5, GNL3, NCBP1, NLRP1, PIK3R1, AGFG1, GGA2, ATRIP, GAK, PGAM1, IGKV5-2, IPO5, JAM3, HELB, CEP89, HDAC7, RBM10, ARMC1, MAP9, SCAF11,
BCL10, BCAR3, HEBP2, SF3A1, GSDMD, EIF2B4, CEBPZ, CDT1, CHD8, C1orf35, CKS1B, POLDIP3, SNTB1, HNRNPH3, KHSRP, CCAR2, FLI1, B4GALT2, SRFBP1, H4C13, GOLGB1, EXOC4, KLC2, MTA2, RPS6KB2,
PTPRS, IRS1, NUCKS1, CEP55, PWP1, PIK3C2A, IL27RA, COIL, CDK2, HPGD, RNF168, ANKRD13D, MYADM, ABL1, RAD23B, LARP4, CD226, NSFL1C, DLG1, NDC1, SRRT, MYH10, MARK3, CEP170, CBL,
BCL7C, SSX2IP, FAM13A, IKZF2, CENPC, CEP76, MLLT3, CDCA7L, DCTN2, ERF, EPS15, CTCF, FCHO1, CPSF4, ACTG1, DAD1, MACROH2A1, RC3H2, NSL1, RBM38, AKAP8, EBAG9, LY9, EXOC1, BST2,
VIRMA, NUP93, EPB41L2, ABRAXAS2, RAI1, PANK2, EIF4EBP1, NTRK1, HSPA14, GNL1, CCDC88B, HPS5, SCAMP3, PRPF6, MADD, RPS6KC1, RICTOR, PTPN18, SMN2, PAK1, PGK2, C2CD2L, PPM1D, CAPN7, BRWD1,
RIC8A, KDM1A, MYL6, PCIF1, CCDC86, FUBP3, STK39, ITGA2B, CTDSPL2, PIEZO1, ROBO3, PPP1R12A, DDI2, POLR1G, WASHC2C, EML4, MYO18A, PDE4A, MYC, CDCA3, MAP7D1, INTS10, PJA2, BCL2L11, CHAF1B,
KIF23, SP100, PPIA, NAP1L1, SLC39A14, HNRNPU, CRLF3, CPEB4, ITGB3, HLTF, PRKD2, GAS2L1, LIN9, NADK, H4C1, CSNK1E, DDX51, SKA3, ANKRD17, ANKHD1, SENP5, EML3, BRME1, NOL9, ETV3,
ATP13A3, SMN1, CDK6, INTS1, EPRS1, CD7, SLC6A6, GRAMD1A, ATF7IP, EDC3, RBM12, DBNL, SLC12A4, MAPK1, ATG4B, CD33, PARD3, CCNL1, CAP1, KDM5A, NEDD9, ARFGEF2, CCT8, NIPAL3, SENP3,
NAP1L4, LAX1, CLDND1, DHX32, KNL1, POLR1A, SRC, RIOK1, AKAP11, RFC1, CLINT1, MFSD6, GRAP2, BOD1L1, PASK, MACF1, RPL17, PHF6, LAS1L, RIPK1, PRP4K, GPATCH2, ANXA6, RSF1, KDM2A,
APBA1, SIK3, PRCC, PLCG1, RBM15, PDPK1, BUD13, IGF2BP3, NUCLEOLIN, ATG7, EIF6, DBN1, LNPEP, NDUFB2, KAT6A, H3-3B, IKZF1, ECE1, FAM76B, CIAPIN1, HSP90AA1, MINK1, ARSK, RBM4, SNX5,
ING5, PHTF1, ABHD17A, CD247, HSD17B12, NR2C2, PPP6R2, CDK13, HERC2, H4C4, SAMD1, OSBPL3, DYNC1I1, BIN1, LCK, HNRNPH2, MAPK14, CLNS1A, CEP72, RFX7, ABCC4, STK11IP, PFKP, SSBP3, RRM2,
ARAP1, SSBP1, ALDOA, CD83, PHRF1, SEPTIN2, MICAL1, PSMD1, NFIC, STAT5B, MPO, FANCE, SRPX2, GOLGA5, SSBP4, FLII, FNBP4, RMDN3, MAST2, ABCF1, RUNX1T1, PAPOLG, PHB1, POU2F2, ATXN2L,
LSM14A, CUX2, CEP162, IRF2BP2, MUS81, ATRX, CPD, ANAPC1, PTPRB, PHF10, CD74, MAP4K1, GPSM3, SCD, DYNC1LI1, SEC16A, CLN3, BZW2, NEDD4L, RBM3, NCK1, RPL18A, SLC3A2, IPO9, NUP107,
FIS1, PHF21A, CIC, PLA2G7, HSF1, EPS15L1, MAPK3, PPM1A, PANK1, PNN, CD48, PAX5, DBF4, EPOR, ANLN, CCDC88A, CLMN, SIRT1, DPF2, MCL1, TMEM131L, RRP12, MIOS, POU2F1, DNAJC17,
HDLBP, ADD1, BYSL, PDCD11, PTPRU, COASY, SLBP, OCIAD1, C2CD5, LPP, PSMC4, GPKOW, SASS6, MTUS1, PRAG1, CSRP1, MYBBP1A, CADM1, MAP2K2, FAF1, DNAJC9, MFF, IFT38, CLN6, HEXIM1,
NT5C, LNPK, CDCA2, EAF2, GIMAP4, HSDL1, ANAPC4, PIKFYVE, HNRNPK, ARMC10, PRPSAP2, NUFIP2, BRF1, PRKAB2, EIF4H, CXXC5, CCDC6, ATF1, NCF2, ARFGAP1, AKT1S1, NAGK, RAF1, ARHGAP32, OXR1,
POLR3E, DCP2, NUP153, CTU2, SMC1A, FOXO3, GTPBP4, SPC24, PLXNB1, ABL2, PAICS, MCM2, MTMR14, ARPP21, HCFC1, FNIP2, ATP2A3, ARHGAP30, CKAP2, RRP9, ARHGEF2, ITGA2, ATP1A1, RPS17, ACD,
PKN2, EP300, CCNE2, H3-3A, SLC5A10, POLM, NPHP3, CABLES2, PTPN11, MAP3K3, ETS1, DNAJC2, MRTFB, GRK6, SIRT2, CDCA5, INPP5F, HMBOX1, BAZ2A, RAMAC, FLOT1, PGRMC1, PRKCQ, SPTBN1, NFRKB,
CWF19L2, RIF1, OSTF1, SLC1A4, AP3B2, SNRPA1, DCAF8, SETX, PDZD7, ADAM10, ST6GAL1, SIT1, RBL1, CCDC137, NEMF, KHDRBS1, DOK1, FIP1L1, JADE1, CIZ1, BCL9, DOK2, EIF4ENIF1, FAT1, HCLS1,
APOBR, RAB21, NOP2, SNAPC4, MRTFA, APOBEC3G, LIMA1, MSL3, MED14, GMEB2, RAPGEF1, ODF2, IKZF3, SPN, BRD3, HDC, MYH9, PHC3, NCAPH2, PRKCA, KIRREL1, DOCK7, SP110, LARP4B, RFFL,
H4C9, PDCD4, FRMPD4, MLX, RBBP6, BTN3A2, FEN1, ARHGAP39, MPP2, ARHGAP15, CEP41, CXCL8, AMPD3, MCC, DIDO1, H4C16, PHF23, PPIL4, NACC1, OS9, ARFIP1, AFF1, CHAMP1, GGA1, PTPRC,
F2RL3, BCL3, DENND4A, IL10RA, EPCAM, EGR2, AFTPH, NOC2L, PALLD, PDE12, ITPRID2, PAPOLA, PTPN23, MYBL2, RPL4, CERK, GTF2F1, INPP4A, PCM1, CCNT2, DMTF1, HMGCS1, NUP35, NCBP2, FASN,
DNAJC5, ALCAM, IQGAP2, MZT2B, MED18, EIF2B5, SNORA29, RALY, SIRT3, GLRX3, STK3, COPB2, SEPTIN9, HBEGF, SMG6, CHD1, FUS, RSPO4, PPID, EFHD2, ATG3, SMARCA4, MAP7D3, FANCI, EIF2S3,
RANGAP1, NDUFV3, FOXC1, SMC3, FRA10AC1, JUND, CAMK4, IGSF8, MYO5A, FUNDC1, STK26, RPL22L1, N4BP2, RAP1GAP, NIPBL, KCNAB2, GLMN, GALNT5, SACS, SHCBP1, STIM1, HNRNPA3, ARL8B, GAS7, OIP5,
DLX4, SEC24B, PRPF3, CCDC28B, NUP88, SARNP, ARHGEF12, MDH2, FOXJ2, CD180, DDX41, EIF4G1, PWP2, SMNDC1, MAF1, DNAJA2, BCL11A, NLK, KAT7, SIGLEC14, DIAPH1, POU2AF1, BCL11B, NPM1, KDM4B,
EIF5, SSRP1, MECP2, BRD1, FAM133B, CBFA2T3, NBAS, KPNB1, ISL2, QRICH1, CD1C, RPL37, CDK5RAP2, PLEKHA1, PPP3CC, FERMT3, INSR, PRKAR1A, ELF4, PDAP1, IWS1, LMBR1, FOXJ3, PHF14, DCTN1,
NCOA5, AAK1, E2F1, SRRM1, LAT, PRKCD, PSMA5, MATK, HMGN3, LTV1, SF3B1, DVL2, SF3B2, PCBP1, JUNB, CRKL, CAPG, CD3G, LSAMP, PDIA6, LARP1B, DMAP1, IQCE, NACA3P, ITGAV,
SIRPG, DENND1B, GAPDH, DDX10, RPL31, PCNT, H4C8, CALM3, NEK9, BAZ1A, HLA-E, NF1, GRIK1, MAST3, NOP14, SF1, RPS5, DUS3L, POM121C, LPXN, MPRIP, BNIP2, DNAJC1, SMC4, DNAJC8,
SLC19A1, DEPDC1B, DNTTIP1, ELMO1, SAP30, DMXL2, HIVEP2, BRD8, RBM14, ASXL2, SLC2A1, PPIG, MED4, POMP, ADGRL1, POLR2A, FAM171A2, PSME2, IMPA1, FRYL, KPNA4, REPS1, CIT, CORO7, DDX55,
DOT1L, HDAC9, SMTN, RPLP2, FOS, MYEF2, NUP62, KSR1, FAM234A, ITGB1, MLST8, SLC2A4, ROCK1, DCAF10, NDUFS3, ATAD2, E4F1, PTPMT1, ARHGEF6, ACE2, DDB2, ITPKB, GCN1, PHF8, PXN,
CEP43, RNF214, GMIP, GAB2, PSME3, ERBIN, DCLRE1C, KDM3B, NONO, GTSE1, CHD3, PMPCB, CHCHD3, KPNA3, PRR12, NMD3, MED1, RAB11A, IPO4, ENC1, BLOC1S3, NUP133, STK17B, RAP1GAP2, NKAP,
HNRNPA1, GLCCI1, PHYH, SNX29, PPAN-P2RY11, CENPU, HIVEP1, ERI1, ANKLE2, CAAP1, PBRM1, CRTC1, SMARCE1, NUP188, JMJD1C, ARID3A, GAPT, HSPA4, INF2, PDS5B, CANX, CPSF1, LMNB2, MAPT, LAMTOR1,
SNRK, EEF1D, LRRFIP2, BCL7B, MAP1A, LAIR1, SSB, BLTP2, KTI12, AAGAB, PGM3, NAB2, ERCC6L, PRIMPOL, NASP, CSTF2T, PTPRE, DNMT1, PSMD2, GTF3C1, SIVA1, CCNL2, PXK, HSPE1, MBD3,
EHBP1L1, CDCA8, EIF3F, CEP170B, PRKAR1B, DNAJC19, AGAP2, PGRMC2, SLC7A6OS, MTMR2, ARPC3, RAD9A, ITSN2, EGR1, RNF34, PRR11, KLC4, CSNK1G2, SHKBP1, PNISR, DAXX, PACS1, MEPCE, PHF12, ARID4B,
BUB1, CREBBP, SCAF1, NPTN, SIMC1, ACAP2, SLX4, MICAL3, NFATC2IP, CPSF2, IL4R, OBI1, LRRFIP1, RPS2, RPL26L1, HTATSF1, ACBD5, FXR1, MLLT6, RNF213, ITGAL, DCP1B, CDK17, ABHD17AP1, NEK7,
MTBP, DTNBP1, DOCK4, CBX5, PGM1, EIF4B, RELT, LRR1, ANKS6, STK38, HYOU1, SCAF4, GBF1, POU3F2, CNPPD1, RPS6KA5, PIK3R2, CLEC4E, STAG2, RNF8, RETREG2, SCARB1, KPNA1, HJURP, PPP1R13L,
FNIP1, BMP2K, PRKACA, RAVER1, RBM5, GRIK5, LSP1, SSR1, ECT2, SH3KBP1, PRRC2B, ATP5ME, SIPA1L3, ICAM5, SNIP1, CNOT4, NELFB, APBB1IP, ACOT13, DOCK2, ICE1, EMC3, SPATA2, ARMCX3, FUBP1,
CHMP7, CSE1L, CD5, CBLL1, RERE, SENP7, SMARCA2, RRN3, SMG1, G3BP1, RRP1B, SMCR8, SBNO1, FLVCR1, RABL6, FOXK1, ARID1B, SLA, BRPF1, RB1CC1, OTUD5, HDAC3, H4C6, LATS1, ATXN7L3,
SIX6, BLVRA, CDC27, MDM2, GOLGA8A, DAGLB, SGPL1, HOMEZ, FADD, EMD, MTRES1, H4C2, PTPN6, PHC1, PPFIA1, ESYT1, KAT5, LRBA, CTPS1, MRPL4, ACTL8, ARID3B, FXR2, PCF11, NIFK,
IRF2BP1, C19orf47, FKBP5, DDX21, EGLN1, ARHGEF16, CHD4, SHTN1, SF3A3, PUM1, NCKIPSD, GATAD2A, MAP3K7, EIF2A, DYNC1I2, NCAPD2, DYNC1H1, SNRNP70, MYDGF, ACTB, PPP6R3, MAP4K4, PLXNA1, PFN1, PTPN7,
RPS8, KLC3, CD44, SHANK3, RHBDL1, SMARCAD1, NFKB2, CDC42EP4, JADE3, ATP7A, ITGA5, PAXBP1, LGALS1, SPATS2, IFT140, EEF2K, ILF3, KIF21B, DHX34, ATP11B, NCOA2, JPT1, BICD2, NCOA3, C9orf78,
CTTN, GTF2B, CDC5L, CEP70, RBMX, ATP5IF1, RIOK2, METTL3, LEF1, BRAT1, PLEC, MKI67, JAK3, H4C3, DHX16, SESN1, C1orf198, SNORA25, GRIK3, LCP1, PCBP2, CARMIL1, LIMD1, PPM1G, CPEB1,
PPP1R18, HAUS6, NRDC, BAD, EIF4G3, JAKMIP1, EIF3J, SALL2, LARP1, OSBPL11, CDC37L1, ARHGEF7, FLNB, SOCS2, MED13L, PAG1, ATP5F1B, EEF1B2, AKIRIN2, RAD23A, SLC25A5, HNRNPUL1, EVI2B, SOCS3, GORASP1,
F5, COG3, CCDC9, SMG9, NEO1, RUBCN, IL2RG, RAB11B, HELZ, PLCG2, ITGA4, L3MBTL3, IMMT, CERT1, LRRC47, GIT2, LIPE, IL1B, KRI1, RBM17, CALM1, RNF20, KIF1B, CASC3, OSBP,
PKM, LDHB, ITGAE, SRP72, EIF4EBP2, ANP32A, ARL6IP4, NPM3, JPT2, CRAMP1, CHTF8, PTGES3, CDK12, SP3, LIN37, RAB8B, FBRSL1, NOLC1, SAMD4B, ESF1, EMSY, SERPINB6, MAML1, SMC6, PARP1,
ALPL, MAP3K12, DSG2, DCAF5, RPP38, RETREG3, CAD, BTN3A3, ANKRD11, PACSIN3, KIDINS220, NCAPH, RAD54L2, PANK4, SCRIB, NARS1, PELO, ATF2, SNRPA, RB1, DIP2B, NT5E, HECA, CYFIP1, MTCH2,
PRKAR2A, RBM6, CLTC, MBD2, BARD1, GIMAP5, ARHGAP11A, MSN, H3C14, RPL15, MAP3K4, POM121, SNAPIN, SMARCA5, PDS5A, RBM8A, LRPPRC, BCL2L2, GSK3B, RBM27, NELFA, CARMIL2, SLC25A11, SERINC1, ANAPC2,
NDRG3, RADIL, MED13, KMT2A, EHD1, MYO18B, OSBPL8, SPTAN1, MED12, MTMR9, LZTS1, PARG, RREB1, MCM4, STK4, HNRNPH1, GOLGA4, EIF3D, MCM7, RAB1A, PHF20, SLC12A7, CAB39L, RNF113A, NUP98,
MAPRE1, DDX46, DCP1A, ITGB2, MARCKSL1, PHC2, EIF2AK2, IGF2BP2, CDK7, MMACHC, ACBD3, SART1, NFIX, ACIN1, ENPP1, AEBP2, NFIL3, CCDC85B, NIBAN2, FRAS1, ANAPC5, B2M, EDC4, SSBP2, RBMS2,
HDAC4, ARHGAP45, CAMSAP2, PYCARD, PSRC1, PAGR1, PI4K2B, FLNA, PDLIM2, CCT3, BET1L, DTL, MAPK6, OGFR, PTK7, ABLIM1, BCAP31, ALYREF, NFATC1, DENND4C, R3HDM1, BCL7A, CLPP, ARHGEF11, RBBP4,
MAP4K2, G3BP2, PRKCI, EIF3B, FBXO4, RPS6KA3, PRDX4, BPIFB6, PTPRA, GOLGA8B, NUSAP1, CCDC14, PPP1R12C, SPAG9, ELF1, CYB561D2, ERC1, HMGN1, CACNA1I, ILDR1, SMC5, EAPP, PER1, BBX, SNX2,
MLEC, FCRLB, CUL4B, COPS7B, CCT4, PDZD8, PFKFB2, LY6E, RANBP1, MGA, AHNAK, RAB3IP, ITGA6, RNF4, IGF2R, ACSL1, FUNDC2, PPP4R3A, SLK, LMNB1, RALGAPB, SMARCC2, FARSA, SNTB2, SCML2,
BIRC5, CEP131, PABPN1, TASOR, ALS2, REEP1, NCAPG, SFR1, LDHA, ALG9, EPB41L5, NCK2, GTF2I, CLIC1, FOXN3, RBM7, KCNH2, CLASRP, SRSF2, BIN2, PARD6A, HNRNPM, CDK11A, RYBP, CENPF,
CENPT, RSL1D1, SERBP1, MPZL1, LEMD3, POLA1, MIDEAS, SMARCC1, DOCK10, ARID1A, CTIF, SLC1A5, COG6, CCT2, IK, IFI16, FAM114A2, SETBP1, MICALL1, GPATCH8, DEF6, BAHD1, AKAP8L, NFE2L2, AATF,
PTPN13, CD109, ADARB1, STAU2, MOCS2, SRCAP, RANBP3, FBXW9, DSN1, ARFGAP2, KHDC4, DSP, SQSTM1, NEDD4, RPRD1B, ENGASE, RANBP10, RING1, MDP1, SEPSECS, AKAP9, SLC7A1, BIRC2, MIER3, HSPA8,
HIRIP3, PRG2, IER2, MIER1, H1-5, PAK2, NUP50, PPFIBP1, CHMP3, SBF1, RANBP2, CASKIN2, CHEK1, CD14, CNOT2, HAUS1, CD96, IL1RAP, CNTNAP2, PTPRF, PHKA1, CDR2, DDX59, SKAP1, PRKAR2B,
MKNK2, RPS7, MPHOSPH6, KIF13B, PEBP1, SIK2, HDAC10, SETMAR, RCOR1, CORO1A, FGD3, COX6C, SETD1B, RIC1, GPS1, CD1D, ASPM, NDUFAB1, MAT2B, SON, PLSCR1, GNB1, AKT2, SNX1, POLR2H,
DDX20, ICE2, RBM34, DENND1A, ARVCF, MIS18BP1, BPTF, EIF2S2, STK10, IQSEC1, ADA, FGF16, FOXD3, PHKA2, PRPF40A, PLEKHA7, SPRY2, PRMT3, C1QBP, PRPF31, FBXO38, FTSJ3, PURA, AKAP1, SPICE1,
ATAD5, CSNK1D, SPAST, GZMH, HNRNPC, STARD3NL, ITCH, LRFN1, MLKL, GCSAM, FMNL1, GSK3A, NET1, IRAG2, CDC16, ARPC1A, REV3L, NOTCH2, COA3, MDN1, RIC8B, ELF2, P2RX5, MMP17, GRB2,
NSUN2, ASXL1, GSDME, PSIP1, ADD3, BABAM1, PRDM10, RPP30, KDM5C, SND1, NFIA, NIN, SLAMF6, RASGRP4, NUP214, HNRNPF, HMGXB4, ATXN2, PLXNB2, SPAG5, DGCR8, RPL14, PLCL2, KIF1C, ESYT2,
SSH2, CHD9, SFSWAP, CIRBP, BTN2A1, LIG1, PCYT1A, MFAP1, PRKAA1, HP1BP3, NUMB, CTNNB1, RNF14, AFF4, NCOR1, ANKRD27, CCND3, RAB14, H3C13, NTMT1, HSD17B4, KCTD12, NSMCE2, RPS6KB1, STAM2,
ABRAXAS1, KIF22, SHC1, AIDA, GYPC, CDS2, BAG6, CRTC2, CNNM3, RSBN1L, AKNA, PFKFB3, SAP30BP, GMPS, CRYBG1, PINX1, RBM39, NEDD1, EIF4G2, H1-10, DHCR7, SAFB2, PDE7B, IRAK4, METTL2B,
NOP56, CTNNA1, VSIR, PPP1R35, POLA2, MAPKAPK5, SFXN1, RELB, RNF130, FARP2, HDAC2, MTMR3, IFNAR1, RBL2, MCRS1, PURB, POP1, PDE11A, BORA, AMPD2, NR3C1, FRY, CLIP1, AGTPBP1, PPP1R9B,
FYB1, BRCA1, RACK1, GGT1, PPP2R5E, DYRK1A, PTPN4, SORT1, SMARCD2, PCYOX1, HNRNPDL, CLPX

Gene set: blood cancer cell
The major forms of blood cancer are lymphoma, leukemia and multiple myeloma. They affect the way a body makes blood and provides immunity from other diseases. (BRENDA Tissue and Enzyme Source Ontology, BTO_0000580)
